Compound: TOLTERODINE
Species: Homo sapiens
Database: DGIdb

Targets (7):
- CYP3A4 (cytochrome P450 family 3 subfamily A member 4): PharmGKB
- CYP2D6 (cytochrome P450 family 2 subfamily D member 6 (gene/pseudogene)): FDA
- CHRM3 (cholinergic receptor muscarinic 3): inhibitor; ChEMBL, GuideToPharmacology, TEND, TTD, TdgClinicalTrial
- CHRM5 (cholinergic receptor muscarinic 5): inhibitor; GuideToPharmacology, TdgClinicalTrial
- CHRM4 (cholinergic receptor muscarinic 4): inhibitor; GuideToPharmacology, TdgClinicalTrial
- CHRM2 (cholinergic receptor muscarinic 2): inhibitor; ChEMBL, GuideToPharmacology, TEND, TdgClinicalTrial
- CHRM1 (cholinergic receptor muscarinic 1): inhibitor; GuideToPharmacology, TEND, TdgClinicalTrial
